Organism: Homo sapiens
Source: Harmonizome dataset PFOCR Pathway Figure Associations 2024
Set type: pathway
Association: protein-pathway associations extracted from figures in published literature
Measurement: association by literature curation

Genes (30):
- ACTN4 (actinin alpha 4)
- ALDOA (aldolase, fructose-bisphosphate A)
- ANXA2 (annexin A2)
- API5 (apoptosis inhibitor 5)
- BAZ1B (bromodomain adjacent to zinc finger domain 1B)
- CAP1 (cyclase associated actin cytoskeleton regulatory protein 1)
- DDB1 (damage specific DNA binding protein 1)
- DDX21 (DExD-box helicase 21)
- DDX5 (DEAD-box helicase 5)
- EIF4A1 (eukaryotic translation initiation factor 4A1)
- ENO1 (enolase 1)
- HDGF (heparin binding growth factor)
- HNRNPC (heterogeneous nuclear ribonucleoprotein C)
- HSPD1 (heat shock protein family D (Hsp60) member 1)
- IMPDH2 (inosine monophosphate dehydrogenase 2)
- KMT2C (lysine methyltransferase 2C)
- LMNA (lamin A/C)
- MDH2 (malate dehydrogenase 2)
- MYB (MYB proto-oncogene, transcription factor)
- MYH9 (myosin heavy chain 9)
- P4HB (prolyl 4-hydroxylase subunit beta)
- PGK1 (phosphoglycerate kinase 1)
- RANBP1 (RAN binding protein 1)
- RANBP2 (RAN binding protein 2)
- RPN1 (ribophorin I)
- RPS27A (ribosomal protein S27a)
- TOP1 (DNA topoisomerase I)
- UBA1 (ubiquitin like modifier activating enzyme 1)
- USP14 (ubiquitin specific peptidase 14)
- VIM (vimentin)

Gene list: PMC10506243__F5
Protein-protein interaction network and functional enrichment analysis of proteins with acetylation, carbamylation and phosphorylation sites regulated by bacterial lipopolysaccharide (LPS) (Pathway Figure Optical Character Recognition, )
Study: PMC10506243
Link: https://pfocr.wikipathways.org/figures/PMC10506243__F5.html
